A-type (transient outward) potassium channel activity
Canis lupus familiaris, Gene Ontology annotations

Enables the transmembrane transfer of a potassium ion by an outwardly-rectifying voltage-gated channel that produces a transient outward current upon a step change in membrane potential.

Identifier: GO:0005250
Parent terms: is a outward rectifier potassium channel activity
Aspect: molecular function
Evidence codes: IBA biological aspect of ancestor; IEA electronic annotation

Genes annotated directly (5):
- A0A8I3NFJ8: enables, IBA; IEA
- KCND1 (potassium voltage-gated channel subfamily D member 1): enables, IBA; IEA
- KCND2 (potassium voltage-gated channel subfamily D member 2): enables, IBA; IEA
- KCND3 (potassium voltage-gated channel subfamily D member 3): enables, IEA
- KCNIP2 (potassium voltage-gated channel interacting protein 2): contributes to, IEA
